Smooth muscle cell, Vein
Mus musculus, CellMarker 2.0

Cell Ontology: CL:0000192
Papers: Building and Regenerating the Lung Cell by Cell. Physiological reviews 2019 (PMID 30427276)
Tissue: Vein
Condition: normal

Marker genes (1):
- Ighmbp2 (immunoglobulin mu DNA binding protein 2): review (PMID 30427276)
